Relations of Homo sapiens P4HA1 in curated interaction databases, through Pathway Commons

P4HA1 interacts with AASS (BioGRID) [PMID 31536960]; AATK (IntAct/BioGRID) [PMID 25852190, 35384245]; AGPS (BioGRID) [PMID 31536960]; ALK (IntAct/BioGRID) [PMID 35384245]; ANLN (BioGRID) [PMID 31586073]; ANPEP (BioGRID) [PMID 34709727]; APOE (BioGRID) [PMID 31536960]; APP (BioGRID) [PMID 31536960]; ARHGEF40 (BioGRID) [PMID 33961781]; ARMCX3 (BioGRID) [PMID 31536960]; ASPH (BioGRID) [PMID 31536960]; ATP2A2 (BioGRID) [PMID 31536960]; ATP5F1B (BioGRID) [PMID 31536960]; ATP5F1C (BioGRID) [PMID 31536960]; ATP6V1A (BioGRID) [PMID 31536960]; ATP6V1B2 (BioGRID) [PMID 31536960]; ATP6V1E1 (BioGRID) [PMID 31536960]; AUH (BioGRID) [PMID 31536960]; AURKAIP1 (IntAct/BioGRID) [PMID 29568061]; AXL (IntAct/BioGRID) [PMID 35384245]; B2M (IntAct) [PMID 28169297]; BAP1 (BioGRID) [PMID 35446349]; BCAP31 (BioGRID) [PMID 31536960]; BCKDHA (BioGRID) [PMID 31536960]; BCKDHB (BioGRID) [PMID 31536960].
P4HA1 interacts with BRD4 (BioGRID) [PMID 31239290]; BSG (BioGRID) [PMID 31536960]; CALR (BioGRID) [PMID 31536960]; CALR3 (BioGRID) [PMID 31056421, 34079125]; CALU (BioGRID) [PMID 34079125]; CANX (BioGRID) [PMID 31536960]; CAVIN1 (BioGRID) [PMID 31536960]; CCNF (BioGRID) [PMID 36114006]; CDC42 (BioGRID) [PMID 31871319]; CDK9 (BioGRID) [PMID 20305087]; CFTR (IntAct/BioGRID) [PMID 17110338, 36012204]; CIT (BioGRID) [PMID 31586073]; CLEC4D (BioGRID) [PMID 34709727]; CLEC4E (BioGRID) [PMID 34709727]; COL14A1 (BioGRID) [PMID 33961781]; COL16A1 (BioGRID) [PMID 33961781]; COL18A1 (BioGRID) [PMID 33961781]; COL1A1 (IntAct) [PMID 26848503]; COL2A1 (BioGRID) [PMID 33961781]; COL4A2 (BioGRID) [PMID 33961781]; COL4A5 (BioGRID) [PMID 33961781]; COL4A6 (BioGRID) [PMID 33961781]; COL8A1 (BioGRID) [PMID 33961781]; COLQ (IntAct/BioGRID) [PMID 28514442, 33961781]; COPA (BioGRID) [PMID 35271311].
P4HA1 interacts with COPE (BioGRID) [PMID 35271311]; CORO1C (BioGRID) [PMID 31536960]; COX14 (IntAct/BioGRID) [PMID 29568061]; COX4I1 (IntAct/BioGRID) [PMID 29568061]; COX6B1 (BioGRID) [PMID 31536960]; COX6C (BioGRID) [PMID 31536960]; COX7C (BioGRID) [PMID 31536960]; COX8A (BioGRID) [PMID 31536960]; CPSF3 (IntAct/BioGRID) [PMID 26496610, 33961781]; CPSF4 (BioGRID) [PMID 33961781]; CPSF6 (BioGRID) [PMID 33961781, 35271311]; CPSF7 (BioGRID) [PMID 33961781]; CSNK2A1 (BioGRID) [PMID 35271311]; CSTF2 (BioGRID) [PMID 33961781]; CSTF3 (BioGRID) [PMID 33961781]; CTDP1 (IntAct/BioGRID) [PMID 31240132]; CTDSP2 (IntAct/BioGRID) [PMID 27880917]; CTNNB1 (BioGRID) [PMID 31536960]; CTSB (BioGRID) [PMID 34709727]; CTSL (BioGRID) [PMID 34709727]; CTSS (BioGRID) [PMID 34709727]; CUL3 (IntAct/BioGRID) [PMID 21145461, 35563538]; CYC1 (BioGRID) [PMID 31536960]; DDR2 (IntAct/BioGRID) [PMID 35384245]; DNAJB11 (BioGRID) [PMID 33957083].
P4HA1 interacts with DNAJC10 (BioGRID) [PMID 33957083]; DNAJC3 (BioGRID) [PMID 33957083]; DNAJC30 (BioGRID) [PMID 33957083]; DNAJC8 (BioGRID) [PMID 35271311]; DPP4 (BioGRID) [PMID 34709727]; DTNA (BioGRID) [PMID 33961781]; E2F4 (BioGRID) [PMID 35253629]; ECT2 (BioGRID) [PMID 31586073]; EDA (BioGRID) [PMID 33961781]; EEF2 (BioGRID) [PMID 31536960]; EFEMP1 (BioGRID) [PMID 27777122]; ELAVL1 (BioGRID) [PMID 19322201]; EMC2 (BioGRID) [PMID 31536960]; EMC4 (BioGRID) [PMID 31536960]; EMC8 (BioGRID) [PMID 31536960]; EPHA10 (IntAct/BioGRID) [PMID 35384245]; EPHB2 (IntAct/BioGRID) [PMID 35384245]; ERBB2 (IntAct/BioGRID) [PMID 35384245]; ESR1 (IntAct/BioGRID) [PMID 31527615]; EVPL (BioGRID) [PMID 26344197]; FAM20C (BioGRID) [PMID 32149426]; FBXO6 (BioGRID) [PMID 32409323]; FCF1 (IntAct/BioGRID) [PMID 30021884]; FGFR1 (IntAct/BioGRID) [PMID 35384245]; FHIP1A (IntAct) [PMID 34882091].
P4HA1 interacts with FIP1L1 (IntAct/BioGRID) [PMID 26496610, 33961781]; FLT1 (IntAct/BioGRID) [PMID 35384245]; FLT3 (IntAct/BioGRID) [PMID 35384245]; FLT4 (IntAct/BioGRID) [PMID 35384245]; FOXA3 (IntAct/BioGRID) [PMID 25609649]; FOXG1 (IntAct/BioGRID) [PMID 25609649]; FOXL2 (IntAct/BioGRID) [PMID 25609649]; FOXP3 (IntAct/BioGRID) [PMID 25609649]; FOXS1 (IntAct/BioGRID) [PMID 25609649]; FSCN1 (BioGRID) [PMID 31298480]; FURIN (BioGRID) [PMID 34709727]; GEMIN2 (BioGRID) [PMID 33961781]; GEMIN6 (BioGRID) [PMID 33961781]; GLI1 (IntAct/BioGRID) [PMID 25609649]; GTF2E1 (IntAct/BioGRID) [PMID 30021884]; H2AZ2 (BioGRID) [PMID 35831314]; HADHA (BioGRID) [PMID 31536960]; HDAC10 (IntAct/BioGRID) [PMID 23752268]; HDLBP (BioGRID) [PMID 36244648]; HELZ (BioGRID) [PMID 33961781]; HK1 (BioGRID) [PMID 31536960]; HMOX2 (BioGRID) [PMID 31536960]; HRG (BioGRID) [PMID 33961781]; HSCB (IntAct/BioGRID) [PMID 28380382]; HSP90AA1 (BioGRID) [PMID 31536960].
P4HA1 interacts with HSP90AB1 (BioGRID) [PMID 31536960]; HSP90B1 (BioGRID) [PMID 31536960]; HSPA1A (BioGRID) [PMID 32687490]; HSPA1B (BioGRID) [PMID 32687490]; HSPA5 (BioGRID) [PMID 33957083]; HSPA7 (BioGRID) [PMID 32687490]; HSPA8 (BioGRID) [PMID 32687490]; HTT (IntAct) [PMID 17500595]; HULC (BioGRID) [PMID 32572027]; IFITM1 (BioGRID) [PMID 34709727]; IFITM3 (BioGRID) [PMID 34709727]; IGF1R (IntAct/BioGRID) [PMID 35384245]; INPP5K (BioGRID) [PMID 33961781]; IRF7 (IntAct/BioGRID) [PMID 21903422]; IRS4 (IntAct/BioGRID) [PMID 25036637]; KCNC3 (BioGRID) [PMID 33961781]; KIF14 (BioGRID) [PMID 31586073]; KIF20A (BioGRID) [PMID 31586073]; KSR1 (BioGRID) [PMID 33961781]; L3MBTL1 (IntAct/BioGRID) [PMID 27705803]; L3MBTL3 (IntAct/BioGRID) [PMID 27705803, 33961781]; LACTB (BioGRID) [PMID 31536960]; LAMTOR2 (BioGRID) [PMID 31536960]; LMBR1L (BioGRID) [PMID 31073040]; LONP1 (BioGRID) [PMID 31536960].
P4HA1 interacts with LRPPRC (BioGRID) [PMID 31536960]; LRRC59 (BioGRID) [PMID 31536960, 34079125]; LYAR (BioGRID) [PMID 35831314]; MAP2K1 (BioGRID) [PMID 33961781]; MAP3K13 (IntAct/BioGRID) [PMID 32707033]; MECOM (BioGRID) [PMID 30462309]; MED9 (BioGRID) [PMID 35271311]; MET (IntAct/BioGRID) [PMID 35384245]; MGST3 (IntAct/BioGRID) [PMID 29568061]; MLF2 (IntAct/BioGRID) [PMID 23414517]; MT-CO2 (BioGRID) [PMID 31536960]; MYC (IntAct/BioGRID) [PMID 17314511]; NCKAP1 (BioGRID) [PMID 35271311]; NDUFA8 (BioGRID) [PMID 31536960]; NDUFA9 (BioGRID) [PMID 31536960]; NDUFS1 (BioGRID) [PMID 31536960]; NDUFS3 (BioGRID) [PMID 31536960]; NDUFS7 (BioGRID) [PMID 31536960]; NDUFS8 (BioGRID) [PMID 31536960]; NDUFV1 (BioGRID) [PMID 31536960]; NDUFV2 (BioGRID) [PMID 31536960]; NHLRC2 (BioGRID) [PMID 30397336]; NMRAL1 (BioGRID) [PMID 31796584]; NNT (BioGRID) [PMID 31536960]; NPTN (BioGRID) [PMID 31536960].
P4HA1 interacts with NR2C2 (BioGRID) [PMID 30463901]; NR3C1 (BioGRID) [PMID 35124280]; NUDCD1 (BioGRID) [PMID 35831314]; OGT (BioGRID) [PMID 32994395]; P4HA2 (IntAct/BioGRID) [PMID 30021884]; P4HB (BioGRID) [PMID 26344197, 33961781]; PABPC1 (IntAct) [PMID 26496610]; PARD6B (IntAct/BioGRID) [PMID 26496610]; PDCD6 (BioGRID) [PMID 27716508]; PDCD7 (BioGRID) [PMID 33961781]; PDHB (BioGRID) [PMID 31536960]; PDIA4 (BioGRID) [PMID 34079125]; PEF1 (BioGRID) [PMID 27716508]; PLEKHA4 (BioGRID) [PMID 31091453]; POLRMT (BioGRID) [PMID 33961781]; PON2 (BioGRID) [PMID 31536960]; POR (BioGRID) [PMID 31536960]; PPEF1 (IntAct/BioGRID) [PMID 28330616]; PRC1 (BioGRID) [PMID 31586073]; PRDM16 (BioGRID) [PMID 30462309]; PRKN (BioGRID) [PMID 35256949, 35509820]; PRMT5 (BioGRID) [PMID 35831314]; PRNP (BioGRID) [PMID 36543142]; PRPF39 (BioGRID) [PMID 35831314]; PRPF40B (IntAct/BioGRID) [PMID 30021884].
P4HA1 interacts with PSKH2 (IntAct/BioGRID) [PMID 32707033]; PSMA1 (BioGRID) [PMID 35831314]; PSMA3 (BioGRID) [PMID 35831314]; PSMD5 (BioGRID) [PMID 26344197]; PTK2 (IntAct/BioGRID) [PMID 32707033]; PXN (BIND) [PMID 15163412]; RAF1 (BioGRID) [PMID 36244648]; RBM12 (BioGRID) [PMID 35271311]; RBM14 (BioGRID) [PMID 35271311]; RBM39 (BioGRID) [PMID 35271311]; RBM8A (IntAct/BioGRID) [PMID 26496610]; RCN2 (BioGRID) [PMID 31536960]; RHOA (BioGRID) [PMID 31871319]; RIPK4 (IntAct/BioGRID) [PMID 26972000]; RNF113A (BioGRID) [PMID 35819319]; RNF123 (BioGRID) [PMID 29676528]; RNF41 (IntAct/BioGRID) [PMID 26496610]; RNPC3 (BioGRID) [PMID 33961781]; SAMD1 (BioGRID) [PMID 33961781]; SEC61B (BioGRID) [PMID 34079125]; SENP3 (BioGRID) [PMID 33961781]; SF3A1 (BioGRID) [PMID 35271311]; SF3B1 (BioGRID) [PMID 35271311]; SF3B4 (BioGRID) [PMID 35271311]; SF3B6 (BioGRID) [PMID 35271311].
P4HA1 interacts with SHMT2 (BioGRID) [PMID 31536960]; SLAIN2 (IntAct/BioGRID) [PMID 26496610]; SLC25A24 (BioGRID) [PMID 31536960]; SMN1 (BioGRID) [PMID 19928837, 33961781]; SMN2 (BioGRID) [PMID 19928837, 33961781]; SMURF1 (BioGRID) [PMID 34662580]; SND1 (BioGRID) [PMID 31536960]; SNRNP70 (BioGRID) [PMID 29802200]; SNRPA (BioGRID) [PMID 35271311]; SNRPB (BioGRID) [PMID 35271311]; SNRPC (BioGRID) [PMID 35271311]; SNRPD2 (BioGRID) [PMID 35271311]; SNRPF (BioGRID) [PMID 35271311]; SNTB2 (BioGRID) [PMID 33961781]; SOX2 (BioGRID) [PMID 34732716]; SQOR (BioGRID) [PMID 31536960]; SRP14 (BioGRID) [PMID 35831314]; SUMO2 (BioGRID) [PMID 32786267]; SYMPK (BioGRID) [PMID 33961781]; SYNE3 (BioGRID) [PMID 34079125]; SYVN1 (BioGRID) [PMID 32614325]; TCTN1 (IntAct/BioGRID) [PMID 26638075]; TCTN3 (IntAct/BioGRID) [PMID 26638075]; TEX10 (BioGRID) [PMID 33961781]; TFRC (BioGRID) [PMID 31536960].
P4HA1 interacts with TGOLN2 (IntAct/BioGRID) [PMID 29568061, 35696571]; TIGD5 (BioGRID) [PMID 33961781]; TMEM106B (BioGRID) [PMID 33545068]; TMEM30A (BioGRID) [PMID 31536960]; TMPRSS11B (BioGRID) [PMID 34709727]; TMPRSS2 (BioGRID) [PMID 34709727]; TMPRSS4 (BioGRID) [PMID 34709727]; TNIP2 (BioGRID) [PMID 27609421]; TOMM22 (IntAct/BioGRID) [PMID 29568061]; TOP1 (BioGRID) [PMID 35271311]; TOP3B (BioGRID) [PMID 34709727]; TPP1 (BioGRID) [PMID 31536960]; TRIM25 (IntAct) [PMID 28169297]; TRIM66 (BioGRID) [PMID 31753913]; TRIM67 (BioGRID) [PMID 36215168]; TSC22D4 (IntAct/BioGRID) [PMID 26186194, 28514442, 33961781]; TTC28 (BioGRID) [PMID 33961781]; TUFM (BioGRID) [PMID 31536960]; UBA5 (IntAct/BioGRID) [PMID 26496610]; UBE2M (BioGRID) [PMID 28581483]; UBE2O (BioGRID) [PMID 36273042]; UBL4A (BioGRID) [PMID 23246001]; UQCRC1 (BioGRID) [PMID 31536960]; UQCRC2 (BioGRID) [PMID 31536960]; UQCRH (BioGRID) [PMID 31536960].
P4HA1 interacts with USP48 (BioGRID) [PMID 36607699]; UTRN (BioGRID) [PMID 33961781]; VAPA (BioGRID) [PMID 34079125]; VCP (BioGRID) [PMID 31536960]; VDAC2 (BioGRID) [PMID 31536960]; WASL (BioGRID) [PMID 35271311]; WDR33 (BioGRID) [PMID 33961781]; WDR77 (BioGRID) [PMID 28977470]; WWOX (BioGRID) [PMID 24550385]; XPOT (BioGRID) [PMID 35831314]; YLPM1 (BioGRID) [PMID 33961781]; ZMYM2 (BioGRID) [PMID 35831314]; ZNF397 (BioGRID) [PMID 33961781]; ZNF446 (BioGRID) [PMID 33961781]; ZNF526 (IntAct/BioGRID) [PMID 26496610]; ZNF628 (BioGRID) [PMID 33961781]; ZNF687 (BioGRID) [PMID 33961781]; ZRANB1 (BioGRID) [PMID 35944360].
P4HA1 is in a complex with P4HB (CORUM) [PMID 7753822].